# scrapie

Organism: Mus musculus
Source: miEAA, MNDR mature

microRNAs (15):
- mmu-let-7b-5p
- mmu-let-7d-5p
- mmu-miR-128-3p
- mmu-miR-139-5p
- mmu-miR-146a-5p
- mmu-miR-181a-1-3p
- mmu-miR-191-5p
- mmu-miR-203-3p
- mmu-miR-320-3p
- mmu-miR-328-3p
- mmu-miR-337-3p
- mmu-miR-338-3p
- mmu-miR-339-5p
- mmu-miR-342-3p
- mmu-miR-370-3p
